Organism: Homo sapiens
Source: miEAA, miRWalk GO mature

microRNAs (2):
hsa-miR-132-3p, hsa-miR-335-5p

microRNA set: GO0004024 alcohol dehydrogenase activity zinc dependent
